RFFL
Homo sapiens, Harmonizome dataset Pathway Commons Protein-Protein Interactions

ring finger and FYVE-like domain containing E3 ubiquitin protein ligase.  (NCBI Entrez Gene Database, 117584)

Link: http://www.ncbi.nlm.nih.gov/gene/117584
Set type: interacting protein
Association: protein-protein associations from low-throughput or high-throughput protein-protein interaction data
Measurement: association by data aggregation

Genes (25):
- ATXN3 (ataxin 3)
- ATXN3L (ataxin 3 like)
- CASP8 (caspase 8)
- ESPL1 (extra spindle pole bodies like 1, separase)
- MDM2 (MDM2 proto-oncogene)
- MDM4 (MDM4 regulator of p53)
- OTUB1 (OTU deubiquitinase, ubiquitin aldehyde binding 1)
- OTUB2 (OTU deubiquitinase, ubiquitin aldehyde binding 2)
- RIPK1 (receptor interacting serine/threonine kinase 1)
- RNF34 (ring finger protein 34)
- SFN (stratifin)
- STAM (signal transducing adaptor molecule)
- TNF (tumor necrosis factor)
- TNFRSF1A (TNF receptor superfamily member 1A)
- TP53 (tumor protein p53)
- TRADD (TNFRSF1A associated via death domain)
- TRAF2 (TNF receptor associated factor 2)
- UBC (ubiquitin C)
- UBE2D2 (ubiquitin conjugating enzyme E2 D2)
- UBE2D3 (ubiquitin conjugating enzyme E2 D3)
- UBE2G2 (ubiquitin conjugating enzyme E2 G2)
- UCHL5 (ubiquitin C-terminal hydrolase L5)
- USP28 (ubiquitin specific peptidase 28)
- USP5 (ubiquitin specific peptidase 5)
- USP7 (ubiquitin specific peptidase 7)
